Organism: Candidozyma auris
Source: Gene Ontology annotations
Aspect: biological process
Evidence codes: IEA electronic annotation

Genes annotated directly (1):
- B9J08_000269: acts upstream of or within, IEA

Further genes annotated to more specific terms (2):
B9J08_000822, B9J08_002223

GO term: regulation of exocytosis
Any process that modulates the frequency, rate or extent of exocytosis.
Identifier: GO:0017157
Parent terms: is a regulation of vesicle-mediated transport; is a regulation of secretion by cell
Regulates: regulates exocytosis
Child terms with annotated genes: positive regulation of exocytosis (2)
